Organism: Homo sapiens
Source: Harmonizome dataset Pathway Commons Protein-Protein Interactions
Set type: interacting protein
Association: protein-protein associations from low-throughput or high-throughput protein-protein interaction data
Measurement: association by data aggregation

Genes (766):
CHD4, SEC61A1, SEC31A, LARP1, HNRNPL, RPN1, GNB1L, IMMT, PFDN2, VDAC2, GTF2B, ATP5F1C, AP3B1, ABCD3, BUB3, ARF5, SF3B2, CAD, TOMM34, PDCD10, ANXA1, MCM7, EIF4A1, MYO18A, NPM1,
SRP9, RPL30, NACA, RPL6, TAGLN2, HK1, LYPLA2, RO60, DBN1, PPIH, RPS27, KRT1, SRSF1, SCAP, MOGS, RBM39, UBR4, LRRC47, IPO5, RNF2, CD2AP, ANKRD17, MSH2, TRAP1, RCC1,
DDX21, PSMA6, U2AF2, HNRNPU, MYH9, EIF3H, IGF2BP1, RPL23, SLFN5, MTHFD1, RPS8, EIF4A3, RPS19, SLC25A11, RAVER1, FARSA, ALDOA, TTLL12, ACAT1, PSMC5, EIF3J, PYCR1, ARL2, SMAP1, TYMS,
SSRP1, TCERG1, MACROH2A1, EBNA1BP2, TIAL1, DDX3X, EIF4G3, AMBRA1, QKI, XRCC5, HIP1, MAPRE1, HEATR1, BYSL, GART, H2BC13, SRP14, RPL12, ACTN4, VKORC1, SAMHD1, HNRNPC, PDCD6IP, PRDX2, RPL19,
EIF3A, RALY, EIF3D, ACSL5, ERLIN1, FLOT1, HSPA8, SDF4, LSM3, RACK1, RPL10, NUP160, PIK3R2, MSH5, AP1G2, RSL1D1, FKBP4, HP1BP3, HSPD1, MAP4, PMVK, UMPS, HSPA1B, STON2, PSMD13,
CKAP5, DPM3, ACTG1, DHX15, GNAI3, VAPA, ESD, SDHA, NDUFS3, ACTR3, VARS1, RUVBL2, RPS2, TNPO1, MEMO1, RPS14, MRPS23, EDC4, MYC, AGFG1, XPO1, KPNB1, TPR, CCT2, PHF5A,
AIMP2, TFAM, CYFIP1, COX6C, GLUD1, MRPL43, NKX1-1, DECR1, SARS1, CHMP4B, RPL31, PPA1, DDX42, MCM3, GMPS, ANP32B, RPS4Y1, GOLGA7, HNRNPH3, SNRPD2, EIF4H, HMGA1, DIS3, MCM6, PABPC4,
EIF4A2, SFPQ, MAGED1, HSP90AB1, WASF2, CAPZB, ILF3, SRSF6, RPS11, YWHAG, ACSM3, VASP, HBE1, HNRNPF, NAA38, RPS16, RNASEL, HMGB1, EIF4G1, HUWE1, DIMT1, NDUFA2, H3-4, ACACA, PSMA5,
NONO, PRDX6, RPL13A, STUB1, CCT3, PTPN11, TMPO, RAP1B, NUP210, SLIRP, RHOT1, WDR36, GCA, PIN1, SRPRB, RPS7, AK2, COQ8A, EIF4E2, H2AC19, RPL18, HNRNPM, DNAJC7, COXFA4, HSP90AA1,
TOP1, QARS, EEF1D, SNRPD3, PSMC6, KRT19, ACTC1, PSMD2, YBX1, PGAM5, RAB10, NUDC, PRDX1, SDCBP, RPS18, CORO1C, LIMS2, ADGRB1, KRT6A, RPL26, TUBB6, SLC25A22, PARVA, PPP2R1A, KPNA2,
CUL3, AFDN, RPA1, RPL28, PPP1CA, HSD17B10, ALDH18A1, DIABLO, HBG2, MTHFD2, HACD3, SEC61B, CHCHD3, AIFM1, RPL22, MYL1, UPF1, VPS4A, MCM5, DDOST, STIP1, VCAM1, NDUFS1, FARSB, CSNK1A1,
APRT, RPS6, AFG3L2, AARS1, RPL7, GP1BB, AKR7A2, SUMO2, GRB2, AP2A1, PPP1CB, CAPN1, FUBP3, CSNK2A1, RPL17, CLTC, SRI, PARP1, UBE2NL, PLEC, DARS1, CAPNS1, MTHFD1L, KRT8, PPT1,
PABPC1, RPS28, RNASE2, CBL, TIA1, DAZAP1, UBE2M, ANXA2, VDAC1, PRDX3, LUC7L, CSE1L, HACL2, FUBP1, S100A7, SF3B3, PICALM, MCM2, S100A8, TXN, VPS35, YES1, RHOT2, SLC25A6, DNMT1,
RANBP1, EEF1E1, CDIPT, UBASH3A, DYNC2H1, HNRNPK, SND1, CIRBP, KIDINS220, HNRNPDL, ARPC3, TP53, CSNK2B, EPN1, ATAD3A, ZYX, H1-4, MYL4, SNRPA1, DDX17, MBNL1, RPL5, RPL10A, PFKP, PRPF6,
IGHG1, NSUN2, PES1, EIF2S1, SNRNP200, UBE3C, IQGAP1, CAMK2G, SYNCRIP, NUP205, PSMD3, NAPA, MYO1D, HBA2, RPS3A, RPL35, UBAP2L, RAP2B, CAPZA1, NAT10, ENO1, AP2M1, RPS9, RPL13, PRPF3,
KRT18, PRMT5, CYCS, RAF1, HNRNPH1, MRTO4, LMNA, AP2S1, LARS1, CFL1, TCP1, SMARCA5, SLC1A5, RPS21, TOP2A, RPS25, PSME3, ALYREF, RPS5, SENP3, NQO1, EPRS1, ITGA4, NUDT21, HNF4A,
ELAVL1, HSPA9, IGKC, RPL15, IARS1, PHB1, SLC25A5, TTC9C, TBC1D15, CCT7, PFN1, NUP214, PSMD9, POLR2B, PSMD11, UBC, FBXO6, SF1, PDCD6, LDHA, DDX5, GTF2I, TLN1, PTPN23, CCT6A,
PSMA4, YME1L1, CDK2, ITSN2, DNM2, FBL, NDUFB4, TUBB4B, EIF4B, CTSH, STAT5B, RPS15A, MTREX, MACROD1, EIF3C, SSR4, YWHAB, HBG1, SSR1, WDR5, RPS3, AKAP8L, ATXN2L, MDN1, MDH2,
CAPRIN1, SLC25A13, IPO7, ACADM, TAF1, LYPLA1, ADAMTSL4, PDHA1, STMN1, DPM1, PKM, PPIL1, LBR, PNKD, RFC4, IGF2BP2, STOM, WASF1, VCP, ITGA5, CBX3, TUFM, PPID, PSMD12, AP1B1,
BLVRB, YARS1, SCO2, NOMO2, HNRNPA0, RPL18A, LAS1L, IRS4, XRCC6, GALK1, RPL38, WDR6, EIF3G, TFRC, LONP1, CSNK2A2, SLC2A1, G3BP1, RPL23A, SNU13, MIF, GSTP1, PNP, ALDH3A2, DIAPH1,
PRKDC, VCL, EIF3L, RBM3, NCLN, LRPPRC, NUP188, PSMA3, GLRX3, ITGB1, SEPTIN7, RPL7A, MARS1, EIF4E, MYO1B, PHB2, NUP93, ARCN1, LRRK2, DDX6, TIMM50, EPS15, HMGB2, HSPA5, RPL8,
CNBP, NUP107, POLD1, HSPE1, USP50, ILK, PCNA, YWHAZ, COPA, NTPCR, PCM1, ATP5F1B, PARVB, FSCN1, CLN6, DDX18, NUCLEOLIN, FLNA, STAU1, DHX30, FLNB, ASNS, MATR3, RPL27A, SEC24C,
TRABD, NAA15, E2F1, LDHAL6A, RBMX, ATP5ME, FLNC, RPS24, RAN, IGHA1, GAPDH, LPCAT1, HK2, SNRNP70, EEF1B2, EIF3E, KRT16, RPS20, UBL5, H1-5, RBM14, CPSF7, EIF4G2, SRM, ATP2A2,
CNP, SCRIB, PRRC2C, TUBG1, VIM, PCBP2, BSG, AP2B1, PDIA3, VTA1, MCM4, NUP155, CACYBP, EEF2, MYBBP1A, GCN1, DYNC1H1, PAICS, DDB1, PSMB2, UCK2, PFKL, ALDH8A1, CKAP4, RPL11,
LMNB1, LGALS1, CCT4, YTHDF2, CHMP2A, SART3, BOLA2, KIF2A, EMD, H2BC3, TUBB, DDX39B, EIF3B, TOR1AIP1, LRRC59, DNAJA1, LIMS1, HNRNPAB, PCMT1, ATP5F1A, RBM4, ARPC5, ACLY, FASN, H4C6,
SMCHD1, SRSF9, RAB35, KRT9, NUP133, HNRNPD, SNRPD1, ARPC4, CIAO1, ILF2, IGF2R, DHX16, YWHAE, SYK, RPL36, KRT10, INPPL1, RAB5C, CTSD, MYL6, RAC2, ANKHD1, HIP1R, SFXN1, PTGS2,
RPL3, RPL24, EIF3M, ACTR1B, THOC1, EIF3K, PTGES3, ESYT1, HELLS, PSMD6, ETF1, RBBP7, NAT1, PRRC2A, PGM3, RPS4X, PAFAH1B3, MYO1C, RPLP0, PUM1, KIF2C, CLIC1, SLC25A4, COASY, PYGB,
TUBA1A, ACP1, RARS1, HNRNPR, TARS1, HNRNPA3, TECR, PSMA1, CIAO2B, FUS, RPS10, IQGAP3, HBZ, MACF1, KRT2, TRIM28, UTP18, CCT5, PTCD3, MYH10, SDHB, SNRPF, TRAFD1, PSMB1, RPS13,
PI4KA, GSTK1, COPE, XPO5, PCBP1, CALML5, CNOT1, EIF3F, EIF3I, VAMP8, SIRT7, GANAB, CNNM3, APOE, COPG2, HNRNPA1, EFTUD2, ASCC3, SAR1B, IST1, MAX, DRG1, RAC1, MSN, MAGED2,
CYFIP2, GNB2, PSMB6, FERMT3, ACO2, CCAR1, RPL21, LDHB, SPTLC1, SLC25A1, RPL4, HNRNPA2B1, EEF1G, ACTR2, RPS23, ATP5PO, PTBP1, RCC2, ACTA1, RSU1, ZNF568, RPSA, MRPL19, PSMD5, CCT8,
DCP2, TARDBP, EPS15L1, SNX3, KHSRP, MMS19, PRKN, PPIA, FANCI, DDX1, HAUS5, HSPB1, CDK1, PSMA7, RPL14, CLTA

Set: ABCE1
ATP-binding cassette, sub-family E (OABP), member 1. The protein encoded by this gene is a member of the superfamily of ATP-binding cassette (ABC) transporters. ABC proteins transport various molecules across extra- and intra-cellular membranes. ABC genes are divided into seven distinct subfamilies (ABC1, MDR/TAP, MRP, ALD, OABP, GCN20, White). This protein is a member of the OABP subfamily. Alternatively referred to as the RNase L inhibitor, this protein functions to block the activity of ribonuclease L. Activation of ribonuclease L leads to inhibition of protein synthesis in the 2-5A/RNase L system, the central pathway for viral interferon action. Two transcript variants encoding the same protein have been found for this gene. [provided by RefSeq, Jul 2008] (NCBI Entrez Gene Database, 6059)
Link: http://www.ncbi.nlm.nih.gov/gene/6059
